HuGE Navigator Gene-Phenotype Associations
Organism: Homo sapiens
Source: Harmonizome
Gene-phenotype associations extracted from published GWAS by automated text-mining

Leukemia, Neutrophilic, Chronic: CSF3R, SETBP1
Vulvar Lichen Sclerosus: HLA-DQB1, HLA-DRB1
Eye Infections, Fungal: HLA-A, HLA-B, HLA-DQA1, HLA-DRB1
Brain Edema: APOE, AQP4, IL1B, IL1RN
DNA Degradation, Necrotic: ABO
Uterine Cervical Diseases: IFNG, IL1RN, TP53
Brain Damage, Chronic: APOE, ARVCF, FADS2, IL1B, MTHFR
Hydrocephalus, Normal Pressure: APOE
Mitral Valve Stenosis: ACE, APOE, CASR, FGB, ITGB3, TGFB1
  A mitral valve disease that is characterized by the narrowing of the orifice of the mitral valve of the heart. (Human Disease Ontology, DOID_1754)
Sturge-Weber Syndrome: GNAQ
  Sturge-Weber syndrome (SWS) is a rare congenital neurocutaneous disorder characterized by facial capillary malformations and/or cerebral and ocular ipsilateral vascular malformations that result in variable degrees of ocular and neurological anomalies. (Orphanet Rare Disease Ontology, Orphanet_3205)
Silver-Russell Syndrome: CTCFL
  OMIM mapping confirmed by DO. [LS]. (Human Disease Ontology, DOID_14681)
Beckwith-Wiedemann Syndrome: CDKN1C, IGF2
  A syndrome characterized by overgrowth (macrosomia), an increased risk of childhood cancer and congenital malformations. (Human Disease Ontology, DOID_5572)
Entamoebiasis: LEP, LEPR
  A parasitic protozoa infectious disease that involves infection caused by the amoeba Entamoeba histolytica. Amebic invasion of the intestinal lining causes dysentery, colitis or diarrhea. The infection can also spread through the blood to the liver and, rarely, to the lungs, brain or other organs. (Human Disease Ontology, DOID_9181)
Sacroiliitis: HLA-B, HLA-DQB1, HLA-DRB4, IL23R
Polyarteritis Nodosa: HLA-DRB1, IL10, TGFB1
Dental Fistula: IL1A, IL1B
Hyperlipoproteinemia Type IV: APOA4, APOC3, APOE, LPL
  OMIM mapping confirmed by DO. [SN]. (Human Disease Ontology, DOID_1172)
Renal Insufficiency, Acute: HIF1A, NOS3
Polycystic Kidney, Autosomal Recessive: HNF1B, PKD1, PKD2, PKHD1
Concept Formation: APOE, BRCA1, COMT
Stress Disorders, Traumatic, Acute: ACE, MLH1, MSH2, SLC6A4, TLR9
Bone Demineralization, Pathologic: LCT, NCOA1
Sertoli Cell Tumor: PDE11A
Myocarditis: HLA-DQB1, MBL2, TLR3, TNF
  An extrinsic cardiomyopathy that is characterized as an inflammation of the heart muscle. (Human Disease Ontology, DOID_820)
Carcinoma, Giant Cell: EGFR, KRAS
Rare Diseases: APOB, HLA-DRB1, MLH1, MSH2
Facial Paralysis: CHD7
Bird Fancier's Lung: IL10, IL6, TGFB1, TIMP3, TNF
  An extrinsic allergic alveolitis which is caused by inhalation of antigens from avian excreta. The disease has_symptom abrupt onset of dyspnea, has_symptom cough, has_symptom malaise, and has_symptom fever, after exposure to antigen. (Human Disease Ontology, DOID_13891)
Mydriasis: CYP2D6
  Abnormal dilatation of the iris. (Human Phenotype Ontology, HP_0011499)
Tricuspid Atresia: HEY2, NFATC1, ZFPM2
  Failure to develop of the tricuspid valve and thus lack of the normal connection between the right atrium and the right ventricle. (Human Phenotype Ontology, HP_0011662)
